Lateral septal nucleus, rostral (rostroventral) part
Mus musculus (genes given as human orthologs), Harmonizome dataset Allen Brain Atlas Adult Mouse Brain Tissue Gene Expression Profiles

Set type: tissue
Association: gene-tissue associations by differential expression of gene across tissues
Measurement: gene expression by in situ hybridization

High expression (575):
C1QTNF3, TPX2, CSN3, CCND2, TARBP2, CARF, TRPC4, ABCC6, UBALD1, LMNB1, MSRB3, RIPOR2, CCL5, RERG, TP53, E2F5, SMURF2, PUS3, NMRK2, CLIC4, GLP1R, AQP8, PPARA, SLC12A1, GRK5,
GLT6D1, WDCP, APOLD1, TTC23L, MAN1A1, GPR3, C1orf50, RGS2, PALMD, MNX1, NXPH2, GABRG3, CLEC5A, STARD5, SRD5A2, POLD1, CLTRN, ZDHHC7, PCDHB1, CRHR2, STRA13, CEMIP2, TMED7, GPRC5A, ASPM,
EDN1, TWF1, DOCK10, MYO5B, GTF2H3, CSNK1G1, TXNDC17, GUF1, MFAP3, SH3TC2, LPAR5, PLA2G4F, UNC79, GJB4, PCNA, DRC9, CCDC187, PGAP1, COTL1, GAL3ST2, POLK, KPNA2, FGFBP1, GFRA1, GADD45G,
PCDHA13, DYNLT5, EPHX2, STYXL2, CACNA2D2, DGKG, SH2D6, KIAA0753, ARHGEF28, LIPF, DOCK4, TFE3, PLB1, PEX7, C11orf91, RNASEL, SLC35F1, TMEM131L, SCGB3A2, ECEL1, C11orf96, ERI1, PGLS, ANO1, CD274,
ENTPD8, H2AC4, BMP2K, TUT4, ZDHHC11, ZNF280C, MID2, DIAPH1, GPRASP3, CYSLTR2, CHST6, NR0B2, LINS1, PPIG, RNF20, MESP1, ZFYVE26, SYT14, GKN1, U2SURP, KHDRBS1, KLHL21, PTCHD3, PKP4, ZNF711,
MKRN2OS, SNTG1, CHST10, OSBPL11, RIPOR3, C8orf58, TCF3, PTPN1, AP1M2, TRIM40, RHPN1, CHKA, GDPD4, THBS4, B3GNT3, TPO, MGA, SLC22A2, NCAPG2, KCNJ2, RARRES2, PSMA8, SLC10A2, CLHC1, ZBED5,
CALHM4, DALRD3, CCNA2, MDGA2, NUP205, SLC8A1, SLC10A7, USF1, RRM2, SRSF7, UHRF2, PRC1, DTL, SLC32A1, SCN3A, ODAD2, TCEANC, RALYL, CUZD1, RGS20, RNPEP, TATDN3, GNAI1, CRK, ITGAD,
SLC9B1, ISG20L2, MCM7, DDX18, SP8, PCDHGB4, ALCAM, DRAXIN, SOX2, TJAP1, TMED1, SLC43A3, NUDT22, GPR65, KANK1, PIK3C2A, ASTL, PDGFC, DUSP2, ULK4, OTX1, SLC22A17, ANO2, LPAR6, GDPD2,
LTBP1, CXCL14, GABPA, COL25A1, OCEL1, PPTC7, FAR1, REG4, NARS2, BBS1, SST, PIANP, LRATD1, TMC7, SNX5, CPNE8, QSOX2, SPG21, LGALS12, MZF1, SLC44A2, H3C15, MYO10, ADGRB3, PRDM1,
LRIT1, SSPN, STK26, ANKRD45, MROH6, FIGLA, CHAC2, SYT4, SBF2, DDX50, CHMP1B, LAMA3, SMNDC1, HOXA6, ALX3, ZSWIM6, SEMA5A, ING2, UNC45B, CACNA1E, GNRH1, CHRNA2, METTL5, PDLIM7, SCRT2,
SRSF1, IVNS1ABP, AK7, IL31RA, USP37, GNAL, SNX7, ITM2C, HTR1A, TRHDE, CRYBG3, SOX5, GRIP1, EGFR, DNAH10, COL9A3, SFT2D1, CFAP126, OR6S1, NCOA5, TRANK1, PTPRH, TIFA, VSIG2, SMARCA1,
SCN5A, BAK1, GPRIN3, KRT15, TBC1D8, CDKL3, RIC8B, ADAM12, EIF4A1, ECM2, FLNA, XPR1, GRIN1, PENK, DLX6, RNF183, HNRNPU, AKAP14, WDR17, FUT7, ITGA5, ETFBKMT, RARB, ADRA2A, RAB23,
TFPI2, ADCK1, SLF1, SH2D5, CAVIN4, CNTN3, LOC646862, SAXO4, MCHR1, PDE9A, CDH8, CXADR, PTPN5, RBBP6, IFNGR2, STRN, PRF1, TINF2, PRKCA, GPR155, CASD1, LZTS1, EEIG1, MUSK, OR51I2,
MAP3K1, ACVR1C, LARGE2, SCP2D1, GAD2, PRR15L, PIWIL2, MYF5, ERICH1, ANKRD17, KIF20A, SOX4, PTPN2, FGD5, WDR25, C1orf115, YY1, GBP2, RPS19BP1, HUNK, CSRNP3, FBXO48, HEXB, GPR6, ZNF385B,
TRAIP, COA8, ZNF839, TNFSF15, PHF13, ZWILCH, MFGE8, TCF12, HMGN1, NASP, ADORA2A, REST, OR4K1, TRMT1, RIMS4, PNPLA5, ADCK5, DCHS1, FNDC9, BRDT, HACD4, SCN3B, TRIM45, RBM28, CHRNA10,
SPOCK3, YTHDC1, DGKB, UPB1, CXXC1, ZDHHC17, CCNYL1, TBX2, SLC24A4, NTF3, CST6, MC3R, C12orf60, PCNX3, PPT1, DAPP1, LTA4H, SLC15A4, NKAPD1, BCL11B, DEDD, DLL1, GBX1, MED11, CLEC12A,
GNB3, IDH2, EPCAM, KLRG1, TOMM70, ZFYVE21, ZMYM2, MARS2, GALNT16, TIAM2, ZNF518A, COX15, TAAR6, PNOC, CEBPA, GPR88, AGRP, UBQLN3, SLC25A29, GULP1, VWDE, ACVRL1, CTSG, MARK2, TMEM240,
GPR50, PPP6C, GAD1, RPS6KA4, NAB1, CPB1, SERPINE2, ATP2B4, CSMD3, PSME4, PYY, TMTC2, FUBP3, TMEM126A, RHBDL3, RBM12B, DLG2, POPDC2, SGIP1, CDH16, DGAT2, ZNF502, CXCL6, TBK1, PDE10A,
SLC37A1, TEDC1, DRD1, CENPO, DCX, XRCC2, LMOD3, PCDHGA10, CASP6, ALPL, SHCBP1, FUBP1, PTPRS, ELFN1, GRM7, PKHD1L1, KRT7, DCSTAMP, DLX2, LMAN1L, LTK, RGS9, TOP2A, ORMDL2, REG3A,
POU3F4, DCAF13, DXO, MAK, NXPH1, PDE3A, LRRFIP1, SACK1B, AGO3, OXTR, RASD2, NTS, PLCE1, TACR1, NSG2, MATN2, PEX12, RPTN, RNF186, KCNIP2, ADCY5, TIPE1, ETS2, CEP170, CYB561D1,
SLC17A9, RAB39B, LRP4, GALNT13, CA11, PRG3, AP5Z1, IL5RA, HS6ST2, ENPP4, SGMS1, ZIC2, ARHGAP25, MYT1L, SEC61A2, REV3L, MAT2A, OR4C45, MTX2, HAO2, LY6H, RABIF, NPAS2, NUDT16, PRKX,
AMDHD1, RPS6KA2, GAREM1, ANGPTL4, MCTP1, HHAT, ASB11, ARID3B, NR2F2, SP4, EFHC1, GRIA1, INTS10, ALDH3A1, DYNLRB2, INSRR, C1D, COL11A2, DRD2, FBXL18, IL18RAP, ZMYM5, YLPM1, MAGOHB, ATG5,
SERPINA9, THRB, LRRC15, CFAP299, IL4I1, GBP3, WNT16, MAU2, TBPL1, GPR141, CDK13, OSTN, GPR15, MOV10L1, SMC4, PRPF38A, FAIM, PIK3AP1, H2BW2, ISLR2, GUCY1A1, GLDC, CDCA2, CDC42EP3, COL23A1

Low expression (534):
TTBK1, SLC41A2, ARHGAP24, G6PC2, TSPAN12, ACSS3, HOXD12, OPA3, VSIG1, ADAM33, PKLR, CCDC22, CRISP1, ARRDC2, DRAM2, MOB1B, ZSCAN30, SMYD4, SASH3, PAPOLB, HLCS, TMEM45A, KRT27, EDF1, FBXO40,
CSRP3, NAPSA, SAMM50, CCDC54, DPY19L2, NUFIP2, ZFHX4, TRAPPC1, HPS6, DEF6, C2CD3, CFAP119, TTC33, RSRC1, FDXACB1, LYRM1, ANKRD9, LCAT, NUDT17, LMX1A, TMEM97, LRRN4CL, GCGR, STAG1, ZCCHC2,
CCR7, KRT34, MICB, TTC24, SLC35G1, CNOT4, DQX1, SAMD15, VPS18, HSPB6, PRR5L, PRPF8, CCNA1, TMEM221, CDK2AP1, FZD9, GINS4, CCDC68, SDSL, FAAP24, TMEM220, SCEL, REN, CSAD, ATG7,
PRSS33, PHPT1, BCL7B, LRRC75B, IZUMO3, MBOAT1, CYP4F2, LYSET, HAS3, CLDND2, EPHX3, SYNRG, GPR157, TAS2R39, DFFA, RWDD3, CABP2, AP3S2, FUT2, OTOR, FMC1, CFAP276, MYORG, CYTH4, MRGPRX2,
PGAP6, TAGLN2, NRG3, CST9L, SI, XPO4, GAS2, STAB2, DDX56, CSRNP1, TTN, MRGPRX1, LRG1, PARP16, ZNF326, MRGPRF, BCHE, PSKH1, FAT1, PEX10, CYTL1, TKTL2, LYSMD2, CDK20, HMG20B,
DSE, AKR1C4, VWC2, ZFAND4, PPP1R14D, TSGA10IP, HSPB1, TMEM14C, PLEK2, ZBP1, QRICH2, BFAR, DEPTOR, ALLC, CHCHD5, CCDC63, RNF170, PRMT7, TMIGD1, FES, FNTB, BEND3, CAVIN2, SLFN12L, TNFRSF18,
TSEN15, SLC52A2, CIAPIN1, ACKR4, EFHD2, C8orf33, CD40, EDARADD, PPP2R1B, LSMEM1, SOX21, FCGBP, TSEN2, ZCWPW2, MYADML2, CASP16P, SCX, GREB1, NIPBL, IRAK4, DTX3L, LRRC32, PMM1, SLC60A2, SNPH,
MRPS24, ATP6V1B1, BCO1, COQ10A, SLC10A6, CSNK1D, ANKRD33, ALKBH5, SLC39A8, MPL, UBE2R2, PIGG, SIGLEC9, DYDC1, EI24, RTN2, C1RL, RPS6KA6, HPS3, GNAT1, MLEC, CARMIL2, PBX1, TFB1M, SALL2,
IDI1, EDEM2, SLC34A2, PTPN22, VARS2, DAZ2, CYREN, OAS3, CPXCR1, NKAPL, AP4B1, IFTAP, TBC1D32, PKD2, GNAZ, SLC25A20, NOX3, SCN1B, FKBP14, ALKBH2, MPP4, H2AJ, CDKN2D, SNRK, MYPN,
AMER1, RBFA, COMMD5, ARMC7, LCK, MRPS35, SMCR8, MGARP, PNPLA7, METTL15, MRPL52, FBXL9P, GPR151, SNAP91, S100A3, AP1S2, SNF8, ASIC5, MINPP1, TTF2, B9D2, GPC6, TBC1D2, ACKR5, YIPF7,
MRPL51, NDUFB3, CCDC127, HMGCLL1, PIGO, FBXO43, PRR9, JADE1, TBC1D25, ACBD7, NKAP, RTP2, ABCD2, C1orf159, FHDC1, UGGT1, CCDC8, SEC11C, MAGEA10, HMOX2, SIGMAR1, NIM1K, TIGD5, COMMD9, OTOP2,
NLRC3, RTBDN, GMDS, ICE2, KRT31, RND1, IMPG1, CANT1, PARP14, ZDHHC12, KIF6, FOXN2, PRR14L, OAZ3, YIF1B, MOAP1, EXTL2, IKBKB, UBE2F, BRAT1, SCNN1B, PCBD1, MTHFD1L, TDRD9, DDI2,
TAOK2, BPIFB1, GGCT, PLA2G4B, HECW1, SMIM19, ODF2, GPS2, IP6K3, IRF9, TMEM45B, EFR3B, PLSCR3, ATP4A, IL13, TSLIG1, RIGI, STAT1, TUBB1, CTBS, TAMM41, POLRMT, WASHC4, CPAP, F9,
TAX1BP1, GBP4, TNNI2, RBKS, GHSR, RAP1GAP2, EPHA2, MYH3, COLGALT2, HAUS8, OBSCN, TXK, DEXI, TMEM184C, CRYGS, GLE1, HEPH, PDIA3, STXBP1, CNTD1, FAM178B, FSD2, PROSER1, FBXO2, SSTR3,
PRELID2, CDCP2, CRYBG1, ZNF202, IFITM5, FNDC4, RXFP4, ANTXR2, ROMO1, ADM, GAL3ST4, OCA2, BRCC3, OR52J3, POU4F1, TTLL7, FANCA, RIPPLY2, PTGIS, STK35, FNIP2, SURF2, RNF130, ASB13, TFDP2,
ASPG, TMEM208, PAX5, MRPS25, TMEM154, SHQ1, MRPS18B, GPR143, AOX1, SLC4A8, EARS2, NME8, CNTF, ADPGK, AGXT2, FNDC10, RASSF5, MAPKAPK2, SLC27A5, ZFP37, YWHAH, STAP2, SOAT2, PFKFB1, BEND6,
UBAC1, GDF9, ISL2, MKNK2, LRRN4, TRMO, HELQ, ERCC6L2, SLC38A12, TIMM8A, MEP1B, SOCS4, NUDT5, ANKIB1, LRWD1, SLC19A2, SULT1B1, ANGPT1, TXNDC15, CLTB, TGM6, TMEM60, GLIS3, OR11A1, NKPD1,
TMEM147, KRT32, RPL27, CCDC102A, TC2N, NKAIN1, RABGEF1, LRRC8B, FAM199X, MMAA, C2orf68, RNASE6, PEPD, BLMH, UBA3, PYGO2, ZNF106, TTC4, MAEL, STX1B, MUL1, RNF213, CD48, ACAP1, TMEM160,
NOBOX, SLCO4A1, IFIT2, PSMB3, CATSPER2, ABCF1, HEATR5A, AEN, HDAC10, CCDC93, ADIPOR1, DCPH1, OTOP1, TIMM17B, PLCB2, MTF1, TIMM10B, PGCKA1, B3GALT4, DOCK9, RXRB, NFKBIE, TBC1D10B, FKBP7, MCC,
WDR44, FGD3, NFKBIB, FASLG, ELOA, GNA12, PAQR7, MRPS21, C1orf116, GPR84, ANGPT2, ACP3, POGLUT1, WNT8B, HOXD3, ALOX5AP, IDE, SERPINA6, MAFG, XK, COX6B2, FAF1, REEP6, RABEP2, UBAP1,
DENR, FKBP2, CKMT2, ADGRG3, INKA1, LIG1, TAF7L, PDE6B, CRIPT, GPR18, NDUFAF3, PPARG, ZNF18, LYPLA2, ABCC1, NOAZFP, OR4D5, NCAPH2, UTS2R, NDUFB2, AASDH, KRT8, ACTL7A, LIPT2, CLIC3,
FETUB, MAPK9, NOP53, ZNF35, RBPMS2, FASN, AARS1, DMC1, SKAP2
